# cellular monovalent inorganic cation homeostasis (GO:0030004)

Organism: Caenorhabditis elegans
Source: WormEnrichr library Coexpression Predicted GO Biological Process 2018
Set type: genes predicted for the term from their co-expression with genes already linked to it

Genes (151):
mrp-1, sma-5, tpi-1, Y47G6A.5, sma-10, egl-8, gly-5, T16G12.1, rig-6, tank-1, him-4, mlt-7, csq-1, gas-1, gpd-2, pgp-3, let-805, F56F10.1, nhl-1, trak-1, vab-19, tpa-1, prdh-1, kin-1, unc-52,
gtl-1, pde-6, bcat-1, nhx-2, vha-16, pept-1, got-1.2, fshr-1, lfe-2, vha-5, msi-1, tbc-14, elo-3, par-1, gck-3, mgl-2, abt-2, plc-1, Y16B4A.2, vha-20, vglu-2, aqp-7, pat-12, haf-9, C18B2.5,
gpd-3, vha-6, nkb-3, kcc-2, tnt-2, bas-1, emb-9, lin-14, mbl-1, pgp-10, daf-12, tat-2, mxl-3, R07E3.1, fbl-1, pod-2, egl-10, glo-4, zipt-2.1, mca-3, cpna-1, haf-4, K02F3.2, mlc-1, nep-2,
camt-1, C38H2.2, pept-3, erm-1, men-1, unc-54, gcp-2.1, pcp-1, Y32F6B.1, pde-4, F54D1.6, nhx-8, inx-16, ncr-1, C31H5.6, gon-1, tax-6, smp-2, C37C3.2, dlk-1, unc-15, B0303.11, act-5, strt-10, fozi-1,
aman-3, AC3.5, ceh-18, aagr-1, mca-2, glna-1, gon-2, ace-2, unc-82, pcp-3, mans-2, abt-4, snf-3, tub-2, madf-9, adt-2, itr-1, kin-2, ctsa-3.1, eps-8, Y70G10A.3, asp-5, C14H10.3, Y32F6A.4, twk-34,
dhcr-24, gcy-28, deb-1, hda-4, Y92H12A.2, C01B10.3, gta-1, catp-7, bar-1, ccch-1, eat-17, hif-1, kcc-1, klf-1, saeg-1, ctsa-2, twk-8, eat-6, tdo-2, pmt-1, alp-1, ZC434.9, cpz-2, lev-11, gba-1,
gcy-12
